Organism: Homo sapiens
Source: Harmonizome dataset HPO Gene-Disease Associations
Set type: phenotype
Association: gene-phenotype associations by mapping disease genes to disease phenotypes
Measurement: association by data aggregation

Genes (1):
- RAB23 (RAB23, member RAS oncogene family)

Gene list: duplication of the proximal phalanx of the thumb
Complete or partial duplication of the proximal phalanx of the thumb. Depending on the severity, the appearance on x-ray can vary from a notched phalanx (the duplicated bone is almost completely fused with the phalanx), a partially fused appearance of the two bones, or two separate bones appearing side to side. In contrast to the proximal phalanges of the digits 2-5, the proximal phalanx of the thumb is embryologically equivalent to the middle phalanges of the other digits, whereas the first metacarpal is embryologically of phalangeal origin and as such equivalent to the proximal phalanges of the other digits. (Human Phenotype Ontology, HP_0009613)
Link: http://compbio.charite.de/hpoweb/showterm?id=HP:0009613
